Organism: Rattus norvegicus
Source: Gene Ontology annotations
Aspect: cellular component
Evidence codes: IBA biological aspect of ancestor; IEA electronic annotation; ISO sequence orthology

Genes annotated directly (4):
- Katna1: part of, ISO
- Katnal1: part of, IEA; ISO
- Katnb1: part of, IEA; IBA; ISO
- Katnbl1: part of, IBA; ISO

GO term: katanin complex
A complex possessing an activity that couples ATP hydrolysis to the severing of microtubules; usually a heterodimer comprising a catalytic subunit (often 60kDa) and a regulatory subunit (often 80 kDa).
Identifier: GO:0008352
Parent terms: is a microtubule associated complex; part of microtubule organizing center
